Organism: Danio rerio
Source: FishEnrichr library GO Biological Process 2018
Set type: genes annotated to a Gene Ontology biological process

Genes (51):
itchb rnf14 si:ch211-284e13 ube2j2 hectd1 smurf1 hace1 znrf1 ube2g1b ankib1b ddb2 smurf2 chfr trim3b arih1l trim32 peli2 hecw2a ankib1a arel1 ube2g2 ubr5 si:ch1073-440b2 lrsam1 rnf144ab
trim2a si:ch211-278j3 ube2g1a peli3 traf6 cdc34b ube2r2 anapc10 cdc34a ube2nb wu:fj30f06 ube2wb trim3a LOC100333926 lnx2b ube2na trim2b LOC558876 rnf152 itcha prkn hecw1b rnf144b amfra rnf146
rnf144aa

Gene set: protein polyubiquitination (GO:0000209)
